Phenotype: Angioedema
Species: Homo sapiens
Database: Human Phenotype Ontology gene annotations
Description: Rapid swelling (edema) of the dermis, subcutaneous tissue, mucosa and submucosal tissues of the skin of the face, normally around the mouth, and the mucosa of the mouth and/or throat, as well as the tongue during a period of minutes to several hours. The swelling can also occur elsewhere, typically in the hands. Angioedema is similar to urticaria, but the swelling is subcutaneous rather than on the epidermis.
Identifier: HP:0100665
Synonyms: Angioneurotic edema; Angioneurotic oedema; Angiooedema; Quincke edema; Quincke oedema
Parent terms: is a Edema; is a Vascular skin abnormality

Genes with this phenotype in their diseases (13):
- ANGPT1 (angiopoietin 1): angioedema, hereditary, 5 (OMIM:619361, 4/4)
- CPN1 (carboxypeptidase N subunit 1): carboxypeptidase N deficiency (OMIM:212070)
- DNASE1L3 (deoxyribonuclease 1L3): Hypocomplementemic urticarial vasculitis (ORPHA:36412, frequent)
- F12 (coagulation factor XII): hereditary angioedema type 3 (OMIM:610618)
- HS3ST6 (heparan sulfate-glucosamine 3-sulfotransferase 6): angioedema, hereditary, 8 (OMIM:619367)
- KIT (KIT proto-oncogene, receptor tyrosine kinase): Cutaneous mastocytoma (ORPHA:79455, very rare)
- KNG1 (kininogen 1): angioedema, hereditary, 6 (OMIM:619363, 6/6)
- MYOF (myoferlin): angioedema, hereditary, 7 (OMIM:619366, 3/3)
- PLCG2 (phospholipase C gamma 2): familial cold autoinflammatory syndrome 3 (OMIM:614468, 6/20)
- PLG (plasminogen): angioedema, hereditary, 4 (OMIM:619360)
- SERPING1 (serpin family G member 1): hereditary angioedema with C1Inh deficiency (OMIM:106100)
- SPINK5 (serine peptidase inhibitor Kazal type 5): Netherton syndrome (OMIM:256500, 10/34); Netherton syndrome (ORPHA:634, occasional)
- XPNPEP2 (X-prolyl aminopeptidase 2): Renin-angiotensin-aldosterone system-blocker-induced angioedema (ORPHA:100057, obligate); acquired angioedema (OMIM:300909)
